LFQ-LD-Pre-POD1
Homo sapiens, Enrichr library Enrichr Users Contributed Lists 2020

Set type: gene lists contributed by users
Resource: https://maayanlab.cloud/Enrichr

Up-regulated or higher (235):
AAAS, ABCC1, ACACA, ACAD9, ACIN1, ADSL, AKR7A2, AKR7A3, AKR7L, ALDH3A2, ALDH6A1, ANPEP, ANXA11, ANXA7, AP2A1, AP2A2, APOA2, APOB, APOE, ARFIP1, ATG3, ATP2B1, BCAP31, BLMH, BZW1,
CAMK2D, CDC37, CDK2, CDK9, CEP170, CHD4, CHORDC1, CLIC4, CLPP, CLUH, COPS2, COPS3, CORO1C, CPD, CPSF2, CPSF7, CPT1A, CPT2, CRKL, CTH, CTSZ, CYC1, CYFIP2, DAP3, DARS2,
DBNL, DCTN2, DDX20, DDX23, DDX41, DENR, DLAT, DNAJB11, DNAJC8, DNM2, DPYSL2, DRG1, DYNLRB1, EEF1E1, EIF2S2, EIF3K, EIF4B, EML2, EPB41L2, EPCAM, EPHA2, EPN1, ETFB, EWSR1, FAM120A,
FAU, FNTA, G3BP2, GABARAPL2, GAK, GFPT2, GID8, GLA, GLB1, GPS1, GTF2I, GTPBP1, GTPBP10, HARS2, HINT1, HMBS, HMGB1, HNRNPH3, HNRNPLL, HNRNPUL1, HSDL2, HSPG2, IDH3A, IMPDH1, ITGA6,
KCTD12, KDM1A, KLC1, KPNA3, KPNA4, KRR1, LANCL1, LIN7C, LMNB2, LRRC40, LYPLA2, LYZ, MAD2L1, MAOB, MAP2K1, MARCKS, MCM4, MCM6, METAP2, MMS19, MOB1A, MRPL11, MRPS23, MRPS34, MRPS7,
MRPS9, MTA2, NAA50, NAPA, NDUFB4, NDUFS2, NDUFV2, NIPSNAP1, NIPSNAP3A, NIPSNAP3B, NKRF, NOP10, NT5DC3, NUP107, NUP153, NUP160, NUP205, NUP50, OCIAD1, PAPSS1, PARN, PDCD10, PDXK, PFDN1, PNPT1,
POLR1A, POLR2B, PON2, PPP1CC, PPP1R7, PPP3CA, PRKAR2A, PRPF3, PSMB2, PSMB6, PSMD10, PSMD3, PSMD6, PTCD3, PTPN1, RAB14, RAD23B, RBM12B, RBM42, RBM4B, RFC5, RHOT2, RNF2, RNPS1, RPL34,
RPL36, RPRD1B, RPS26, RPS26P11, RPS28, RRP15, S100A10, SAA4, SAFB2, SAR1A, SAR1B, SARS2, SEC16A, SENP3, SERPINB9, SF3A2, SF3B2, SH3GLB2, SMARCA5, SMC3, SMC4, SMCHD1, SNRNP40, SNRPD1, SPTBN2,
SQSTM1, SRPK1, SRSF5, SRSF7, SSR4, STAT3, STOM, STOML2, STT3B, SUPT5H, TLE3, TMED9, TPM1, TPM2, TPM4, TPP1, TRA2A, TRAPPC3, TRMT5, TSNAX, TST, TTC19, TTLL12, UBA3, UBE2L3,
UBE2L5, UBR5, UQCRQ, USP10, UTP6, VAMP8, VAT1, WBP2, XPO7, ZC3HAV1
